Relations of Homo sapiens VPS4B in MSigDB transcription factor motif sets, through Pathway Commons

VPS4B has its expression controlled by CREB1; ELK1; SP1.